Organism: Homo sapiens
Source: Human Phenotype Ontology gene annotations

Genes with this phenotype in their diseases (2):
- SLC25A13 (solute carrier family 25 member 13): citrullinemia, type II, adult-onset (OMIM:603471, 4/14)
- FOCAD (focadhesin): liver disease, severe congenital (OMIM:619991, 4/14)

Phenotype: Ballooning hepatocyte degeneration
Swelling of the hepatocyte, rounding of its contour, and alteration of the cytoplasm, which takes on a reticulated, rarefied, or flocculant quality. The cytoplasm of the ballooned hepatocytes often contains clumps of eosinophilic ropey material known as Mallory-Denk bodies (MDBs) or Mallory hyaline, which is composed of hyperphosphorylated misfolded intermediate filaments, ubiquitin, and ubiquitin-binding protein P62.
Identifier: HP:0033193
Synonyms: Ballooning degeneration of hepatocytes
Parent terms: is a Abnormal hepatocyte morphology
